Organism: Homo sapiens
Source: Gene Ontology annotations
Aspect: cellular component
Evidence codes: IEA electronic annotation; TAS traceable author statement

Genes annotated directly: located in, TAS (56):
OLA1, A2M, EGF, VWF, PDGFA, APOOL, HGF, IGF2, CFD, SERPINF2, HRG, ALDOA, SPARC, A1BG, GTPBP2, VTI1B, TMSB4X, F13A1, SRGN, IGF1, FGB, VEGFB, ACTN4, PROS1, THBS1,
PDGFB, VEGFD, LEFTY2, VEGFA, MAGED2, VEGFC, FN1, SERPINA3, TIMP1, APP, MMRN1, SCCPDH, KNG1, QSOX1, CLU, NHLRC2, ISLR, PCYOX1L, TOR4A, GAS6, ALB, SERPING1, SERPINA1, TEX264, AHSG,
SERPINE1, CYRIB, FERMT3, PLG, PF4, PPBP

Genes annotated directly: located in, TAS; IEA (11):
F5, TGFB1, TGFB2, ACTN1, TGFB3, ACTN2, ORM1, FGA, FGG, ORM2, F8

GO term: platelet alpha granule lumen
The volume enclosed by the membrane of the platelet alpha granule.
Identifier: GO:0031093
Synonyms: platelet alpha-granule lumen
Parent terms: is a secretory granule lumen; part of platelet alpha granule
